UDP-glucose 4-epimerase (GALE)
Therapeutic Target Database, literature-reported target

Gene: GALE
Synonyms: UDP-galactose4-epimerase; UDP-galactose4'-epimerase; UDP-galactose 4-epimerase; UDP-N-acetylglucosamine 4-epimerase; UDP-N-acetylgalactosamine 4-epimerase; UDP-GlcNAc 4-epimerase; UDP-GalNAc 4-epimerase; Galactowaldenase
Class: Racemases and epimerase
EC number: EC 5.1.3.2
Function: The reaction with UDP-Gal plays a critical role in the Leloir pathway of galactose catabolism in which galactose is converted to the glycolytic intermediate glucose 6-phosphate. It contributes to the catabolism of dietary galactose and enables the endogenous biosynthesis of both UDP-Gal and UDP-GalNAc when exogenous sources are limited. Both UDP-sugar interconversions are important in the synthesis of glycoproteins and glycolipids. Catalyzes two distinct but analogous reactions: the reversible epimerization of UDP-glucose to UDP-galactose and the reversible epimerization of UDP-N-acetylglucosamine to UDP-N-acetylgalactosamine.

Drugs by highest clinical status
Investigative: Uridine-5'-Diphosphate (inhibitor); Phenyl-Uridine-5'-Diphosphate (inhibitor); Uridine Diphosphate Galactose (inhibitor); Tetramethylammonium Ion (inhibitor); Uridine-5'-Diphosphate-Mannose (inhibitor); Uridine-Diphosphate-N-Acetylgalactosamine (inhibitor); Uridine-Diphosphate-N-Acetylglucosamine (inhibitor); UDP-glucose (inhibitor); PSAMMAPLIN A (inhibitor); Nicotinamide-Adenine-Dinucleotide (inhibitor)
